SPRING1 (Homo sapiens): relations recorded in curated interaction databases

SPRING1 interacts with ACP2 (IntAct/BioGRID) [PMID 28514442]; ARV1 (IntAct/BioGRID) [PMID 28514442, 33961781]; ASPHD2 (IntAct/BioGRID) [PMID 28514442, 33961781]; ATP13A1 (BioGRID) [PMID 33961781]; ATP2B2 (IntAct/BioGRID) [PMID 28514442, 33961781]; C3orf52 (IntAct/BioGRID) [PMID 32296183]; CANX (IntAct/BioGRID) [PMID 28514442, 33961781, 35271311]; CLGN (BioGRID) [PMID 33961781]; CLTCL1 (BioGRID) [PMID 33961781]; ELAVL1 (BioGRID) [PMID 19322201]; EMC2 (BioGRID) [PMID 33961781]; EMC8 (BioGRID) [PMID 33961781]; ERLEC1 (BioGRID) [PMID 33961781]; FAM8A1 (BioGRID) [PMID 33961781]; FBXO2 (BioGRID) [PMID 33961781]; HNF4A (BIND) [PMID 14988562]; HTRA1 (IntAct/BioGRID) [PMID 28514442, 33961781]; KNTC1 (IntAct/BioGRID) [PMID 28514442, 33961781]; KRT31 (IntAct/BioGRID) [PMID 25416956]; LMF1 (BioGRID) [PMID 33961781]; LNPK (IntAct/BioGRID) [PMID 28514442]; MBTPS1 (BioGRID) [PMID 32694731, 33961781]; METTL9 (IntAct/BioGRID) [PMID 28514442, 33961781]; NPC1 (BioGRID) [PMID 33144569]; ORC4 (BioGRID) [PMID 33961781].
SPRING1 interacts with OS9 (BioGRID) [PMID 33961781]; PEX19 (IntAct/BioGRID) [PMID 28514442, 33961781]; PLSCR1 (IntAct/BioGRID) [PMID 28514442, 33961781]; PRF1 (BioGRID) [PMID 33961781]; RIGI (BioGRID) [PMID 32513696]; SCAP (BioGRID) [PMID 32694731]; SCCPDH (IntAct/BioGRID) [PMID 28514442, 33961781]; SEL1L (BioGRID) [PMID 33961781]; SKP1 (BioGRID) [PMID 33961781]; SLC30A7 (IntAct/BioGRID) [PMID 28514442, 33961781]; SLC39A10 (BioGRID) [PMID 33961781]; SLC39A6 (BioGRID) [PMID 33961781]; SLC39A7 (BioGRID) [PMID 33961781]; SREBF1 (BioGRID) [PMID 32694731]; SREBF2 (BioGRID) [PMID 32694731]; SYVN1 (BioGRID) [PMID 33961781]; TCEANC2 (BioGRID) [PMID 33961781]; TMEM214 (BioGRID) [PMID 33961781]; TP53 (IntAct) [PMID 20227041]; TRIM54 (IntAct/BioGRID) [PMID 25416956]; ZWILCH (IntAct/BioGRID) [PMID 28514442].